Compound: CHEMBL278751
Species: Homo sapiens
Database: DSigDB
Evidence: ChEMBL activity

Targets (1):
- TSHR (thyroid stimulating hormone receptor): Potency 31622.8 nM
